microRNA set: GO0055013 cardiac muscle cell development
Species: Mus musculus
Database: miEAA, miRWalk GO mature

microRNAs (3):
- mmu-miR-181a-5p
- mmu-miR-136-5p
- mmu-miR-541-5p
